Organism: Saccharomyces cerevisiae S288C
Source: Saccharomyces Genome Database phenotype annotations

Genes whose perturbation gives this phenotype (65):
- RPS1B (40S ribosomal protein eS1 RPS1B): null, homozygous diploid, systematic mutation set, 200% greater growth than wt upon exposure to hexavalent chromium [Cr(vi)] PMID:27146641
- YJR018W: null, homozygous diploid, systematic mutation set, 200% greater growth than wt upon exposure to hexavalent chromium [Cr(vi)] PMID:27146641
- MMS4 (Mms4p): null, homozygous diploid, systematic mutation set, 200% greater growth than wt upon exposure to hexavalent chromium [Cr(vi)] PMID:27146641
- SHB17 (sedoheptulose-bisphosphatase): null, homozygous diploid, systematic mutation set, 200% greater growth than wt upon exposure to hexavalent chromium [Cr(vi)] PMID:27146641
- MRPS9 (mitochondrial 37S ribosomal protein uS9m MRPS9): null, homozygous diploid, systematic mutation set, 200% greater growth than wt upon exposure to hexavalent chromium [Cr(vi)] PMID:27146641
- YER119C-A: null, homozygous diploid, systematic mutation set, 200% greater growth than wt upon exposure to hexavalent chromium [Cr(vi)] PMID:27146641
- PHO3 (acid phosphatase PHO3): null, homozygous diploid, systematic mutation set, 200% greater growth than wt upon exposure to hexavalent chromium [Cr(vi)] PMID:27146641
- YOR139C: null, homozygous diploid, systematic mutation set, 200% greater growth than wt upon exposure to hexavalent chromium [Cr(vi)] PMID:27146641
- ATG42 (carboxypeptidase C): null, homozygous diploid, systematic mutation set, 200% greater growth than wt upon exposure to hexavalent chromium [Cr(vi)] PMID:27146641
- YPL080C (uncharacterized protein): null, homozygous diploid, systematic mutation set, 200% greater growth than wt upon exposure to hexavalent chromium [Cr(vi)] PMID:27146641
- VPS71 (Vps71p): null, homozygous diploid, systematic mutation set, 200% greater growth than wt upon exposure to hexavalent chromium [Cr(vi)] PMID:27146641
- APA1 (bifunctional AP-4-A phosphorylase/ADP sulfurylase): null, homozygous diploid, systematic mutation set, 200% greater growth than wt upon exposure to hexavalent chromium [Cr(vi)] PMID:27146641
- YOR309C: null, homozygous diploid, systematic mutation set, 200% greater growth than wt upon exposure to hexavalent chromium [Cr(vi)] PMID:27146641
- YJR056C (uncharacterized protein): null, homozygous diploid, systematic mutation set, 200% greater growth than wt upon exposure to hexavalent chromium [Cr(vi)] PMID:27146641
- TMA23 (Tma23p): null, homozygous diploid, systematic mutation set, 200% greater growth than wt upon exposure to hexavalent chromium [Cr(vi)] PMID:27146641
- RPL21A (60S ribosomal protein eL21 RPL21A): null, homozygous diploid, systematic mutation set, 200% greater growth than wt upon exposure to hexavalent chromium [Cr(vi)] PMID:27146641
- CKB2 (casein kinase 2 regulatory subunit CKB2): null, homozygous diploid, systematic mutation set, 200% greater growth than wt upon exposure to hexavalent chromium [Cr(vi)] PMID:27146641
- GEP5 (Gep5p): null, homozygous diploid, systematic mutation set, 200% greater growth than wt upon exposure to hexavalent chromium [Cr(vi)] PMID:27146641
- SSU1 (Ssu1p): null, homozygous diploid, systematic mutation set, 200% greater growth than wt upon exposure to hexavalent chromium [Cr(vi)] PMID:27146641
- NTA1 (amidase): null, homozygous diploid, systematic mutation set, 200% greater growth than wt upon exposure to hexavalent chromium [Cr(vi)] PMID:27146641
- MSW1 (tryptophan--tRNA ligase MSW1): null, homozygous diploid, systematic mutation set, 200% greater growth than wt upon exposure to hexavalent chromium [Cr(vi)] PMID:27146641
- MRP2 (mitochondrial 37S ribosomal protein uS14m MRP2): null, homozygous diploid, systematic mutation set, 200% greater growth than wt upon exposure to hexavalent chromium [Cr(vi)] PMID:27146641
- YKR032W (uncharacterized protein): null, homozygous diploid, systematic mutation set, 200% greater growth than wt upon exposure to hexavalent chromium [Cr(vi)] PMID:27146641
- SVL3 (Svl3p): null, homozygous diploid, systematic mutation set, 200% greater growth than wt upon exposure to hexavalent chromium [Cr(vi)] PMID:27146641
- UTR1 (NADH/NAD(+) kinase): null, homozygous diploid, systematic mutation set, 200% greater growth than wt upon exposure to hexavalent chromium [Cr(vi)] PMID:27146641
- RPS9B (40S ribosomal protein uS4 RPS9B): null, homozygous diploid, systematic mutation set, 200% greater growth than wt upon exposure to hexavalent chromium [Cr(vi)] PMID:27146641
- VPS55 (Vps55p): null, homozygous diploid, systematic mutation set, 200% greater growth than wt upon exposure to hexavalent chromium [Cr(vi)] PMID:27146641
- MNN14 (Mnn14p): null, homozygous diploid, systematic mutation set, 200% greater growth than wt upon exposure to hexavalent chromium [Cr(vi)] PMID:27146641
- ICE2 (Ice2p): null, homozygous diploid, systematic mutation set, 200% greater growth than wt upon exposure to hexavalent chromium [Cr(vi)] PMID:27146641
- YBR226C: null, homozygous diploid, systematic mutation set, 200% greater growth than wt upon exposure to hexavalent chromium [Cr(vi)] PMID:27146641
- MMS2 (E2 ubiquitin-conjugating protein MMS2): null, homozygous diploid, systematic mutation set, 200% greater growth than wt upon exposure to hexavalent chromium [Cr(vi)] PMID:27146641
- DCR2 (phosphoprotein phosphatase): null, homozygous diploid, systematic mutation set, 200% greater growth than wt upon exposure to hexavalent chromium [Cr(vi)] PMID:27146641
- YOX1 (Yox1p): null, homozygous diploid, systematic mutation set, 200% greater growth than wt upon exposure to hexavalent chromium [Cr(vi)] PMID:27146641
- GUP2 (putative O-acyltransferase): null, homozygous diploid, systematic mutation set, 200% greater growth than wt upon exposure to hexavalent chromium [Cr(vi)] PMID:27146641
- ICS2 (Ics2p): null, homozygous diploid, systematic mutation set, 200% greater growth than wt upon exposure to hexavalent chromium [Cr(vi)] PMID:27146641
- OSM1 (fumarate reductase): null, homozygous diploid, systematic mutation set, 200% greater growth than wt upon exposure to hexavalent chromium [Cr(vi)] PMID:27146641
- GEA1 (Arf family guanine nucleotide exchange factor GEA1): null, homozygous diploid, systematic mutation set, 200% greater growth than wt upon exposure to hexavalent chromium [Cr(vi)] PMID:27146641
- URA1 (dihydroorotate dehydrogenase): null, homozygous diploid, systematic mutation set, 200% greater growth than wt upon exposure to hexavalent chromium [Cr(vi)] PMID:27146641
- MRPL13 (mitochondrial 54S ribosomal protein mL50 MRPL13): null, homozygous diploid, systematic mutation set, 200% greater growth than wt upon exposure to hexavalent chromium [Cr(vi)] PMID:27146641
- PBP2 (telomere maintenance protein PBP2): null, homozygous diploid, systematic mutation set, 200% greater growth than wt upon exposure to hexavalent chromium [Cr(vi)] PMID:27146641
- SUL1 (sulfate permease): null, homozygous diploid, systematic mutation set, 200% greater growth than wt upon exposure to hexavalent chromium [Cr(vi)] PMID:27146641
- UIP5 (Uip5p): null, homozygous diploid, systematic mutation set, 200% greater growth than wt upon exposure to hexavalent chromium [Cr(vi)] PMID:27146641
- APM3 (Apm3p): null, homozygous diploid, systematic mutation set, 200% greater growth than wt upon exposure to hexavalent chromium [Cr(vi)] PMID:27146641
- CTK2 (Ctk2p): null, homozygous diploid, systematic mutation set, 200% greater growth than wt upon exposure to hexavalent chromium [Cr(vi)] PMID:27146641
- MRPL49 (mitochondrial 54S ribosomal protein bL21m MRPL49): null, homozygous diploid, systematic mutation set, 200% greater growth than wt upon exposure to hexavalent chromium [Cr(vi)] PMID:27146641
- RPL34B (60S ribosomal protein eL34 RPL34B): null, homozygous diploid, systematic mutation set, 200% greater growth than wt upon exposure to hexavalent chromium [Cr(vi)] PMID:27146641
- MMM1 (ERMES complex subunit MMM1): null, homozygous diploid, systematic mutation set, 200% greater growth than wt upon exposure to hexavalent chromium [Cr(vi)] PMID:27146641
- YMD8 (Ymd8p): null, homozygous diploid, systematic mutation set, 200% greater growth than wt upon exposure to hexavalent chromium [Cr(vi)] PMID:27146641
- PDB1 (pyruvate dehydrogenase (acetyl-transferring) subunit E1 beta): null, homozygous diploid, systematic mutation set, 200% greater growth than wt upon exposure to hexavalent chromium [Cr(vi)] PMID:27146641
- CBP6 (Cbp6p): null, homozygous diploid, systematic mutation set, 200% greater growth than wt upon exposure to hexavalent chromium [Cr(vi)] PMID:27146641
- PNG1 (peptide-N4-(N-acetyl-beta-glucosaminyl)asparagine amidase): null, homozygous diploid, systematic mutation set, 200% greater growth than wt upon exposure to hexavalent chromium [Cr(vi)] PMID:27146641
- NPL4 (nuclear protein localization protein 4): null, homozygous diploid, systematic mutation set, 200% greater growth than wt upon exposure to hexavalent chromium [Cr(vi)] PMID:27146641
- CKB1 (casein kinase 2 regulatory subunit CKB1): null, homozygous diploid, systematic mutation set, 200% greater growth than wt upon exposure to hexavalent chromium [Cr(vi)] PMID:27146641
- GEP7 (Gep7p): null, homozygous diploid, systematic mutation set, 200% greater growth than wt upon exposure to hexavalent chromium [Cr(vi)] PMID:27146641
- MBA1 (Mba1p): null, homozygous diploid, systematic mutation set, 200% greater growth than wt upon exposure to hexavalent chromium [Cr(vi)] PMID:27146641
- RIF1 (DNA-binding protein RIF1): null, homozygous diploid, systematic mutation set, 200% greater growth than wt upon exposure to hexavalent chromium [Cr(vi)] PMID:27146641
- GDH2 (glutamate dehydrogenase (NAD(+))): null, homozygous diploid, systematic mutation set, 200% greater growth than wt upon exposure to hexavalent chromium [Cr(vi)] PMID:27146641
- BUD26 (Dubious open reading frame; unlikely to encode a functional protein, based on available experimental and comparative sequence data; not conserved in closely related Saccharomyces species; 1% of ORF overlaps the verified gene SNU56; diploid mutant displays a weak budding pattern phenotype in a systematic assay): null, homozygous diploid, systematic mutation set, 200% greater growth than wt upon exposure to hexavalent chromium [Cr(vi)] PMID:27146641
- CKA1 (casein kinase 2 catalytic subunit CKA1): null, homozygous diploid, systematic mutation set, 200% greater growth than wt upon exposure to hexavalent chromium [Cr(vi)] PMID:27146641
- MRN1 (Mrn1p): null, homozygous diploid, systematic mutation set, 200% greater growth than wt upon exposure to hexavalent chromium [Cr(vi)] PMID:27146641
- EMC2 (Emc2p): null, homozygous diploid, systematic mutation set, 200% greater growth than wt upon exposure to hexavalent chromium [Cr(vi)] PMID:27146641
- YSY6 (Ysy6p): null, homozygous diploid, systematic mutation set, 200% greater growth than wt upon exposure to hexavalent chromium [Cr(vi)] PMID:27146641
- APD1 (Apd1p): null, homozygous diploid, systematic mutation set, 200% greater growth than wt upon exposure to hexavalent chromium [Cr(vi)] PMID:27146641
- RPL4A (60S ribosomal protein uL4 RPL4A): null, homozygous diploid, systematic mutation set, 200% greater growth than wt upon exposure to hexavalent chromium [Cr(vi)] PMID:27146641
- IFA38 (ketoreductase): null, homozygous diploid, systematic mutation set, 200% greater growth than wt upon exposure to hexavalent chromium [Cr(vi)] PMID:27146641

Phenotype: resistance to chemicals: increased (chromium trioxide)
Parent terms: is a resistance to chemicals: increased
